Chromosome 20 trisomy
Homo sapiens, Enrichr library Rare Diseases AutoRIF ARCHS4 Predictions

Set type: genes associated with a disease
Resource: https://amp.pharm.mssm.edu/geneshot/

Genes (200):
CSNK1G2, VARS1, ACTN4, MAZ, TATDN2, BAG6, CLCN7, MYO9B, SCRIB, PTBP1, CCAR2, TMEM259, ABCC1, SEC16A, LMNB2, CAPN15, PTPN23, SBF1, GANAB, RAI1, NUMA1, RPTOR, NCOR2, GATAD2A, MAPKAPK2,
INTS1, ARHGEF2, OGFR, TRRAP, SZRD1, EIF3B, ISY1-RAB43, ATXN2L, IRAK1, NDOR1, MYH9, NEURL4, BCL9L, RAB1B, PRPF19, PRRC2B, CABIN1, PCNX3, FAM120A, CARM1, SENP3, PIEZO1, WNK1, KHSRP, MAML1,
SUPT5H, TBC1D9B, ZNF865, ATXN7L3, SRRM2, IGF2R, SF3A2, EML3, GCN1, MTA2, TRIM25, SMG5, GAK, KHNYN, SCYL1, CCDC71, CLUH, AKT1, PTPA, PRKCSH, SF1, IRF2BP1, MINK1, HNRNPL, ANKRD52,
SEPTIN9, CENPB, SCAF1, FBXL19, FBRS, ARHGEF11, PKN1, INF2, ZSWIM8, KDM2A, TCF20, PPP6R1, REXO1, UBR4, PACS1, DHX38, MYBBP1A, CHPF2, KLC2, DOT1L, PPP1R9B, CHD3, WDR1, CPSF7, POLR2A,
TMEM63B, PRRC2A, HNRNPUL2-BSCL2, ANAPC2, POM121, STRN4, SLC4A2, SETD1A, AKT1S1, ZDHHC5, SBNO2, SH3BP5L, PNPLA6, UBTF, EIF4G1, KLF16, SUPT6H, RAPGEF1, RANGAP1, BTBD2, DNAJC5, CMTR1, APH1A, RPS6KA4, DDX54,
RAB5C, MARK2, USP5, PHRF1, FLNA, SDF4, DIAPH1, NELFB, CHERP, RAVER1, ATP13A1, CNOT3, KDM5C, CLASRP, NPLOC4, NOP9, MOGS, HIRA, DNM2, DCAF15, KMT2B, USF2, GRK6, TLN1, WDR81,
SRCAP, TAOK2, CANT1, GNB2, GRK2, ERF, SUN2, FLII, PACSIN2, HTT, PLEKHM2, ARAP1, ZNF598, BRD2, NACC1, INPPL1, HMGXB3, LONP1, RAB35, ACIN1, PBX2, ZC3H7B, GTF3C1, EEF2, MTA1,
TRIM28, ELF4, DIDO1, U2AF2, GRINA, XAB2, RNF40, TRAPPC10, HNRNPUL1, SART1, ZNF592, AP3D1, NUP210, PRPF8, CLPTM1, SMARCD2, USP19, SYMPK, UPF1, PRR12, HCFC1, BLTP2, CIC, HUWE1, DHX37
